microRNA set: regulation of branching involved in salivary gland morphogenesis by mesenchymal-epithelial signaling (GO:0060665)
Species: Homo sapiens
Database: miEAA, GO Annotations indirect mature

microRNAs (5):
hsa-miR-200a-3p, hsa-miR-26b-5p, hsa-miR-199a-3p, hsa-miR-26a-5p, hsa-miR-16-5p
